MYB13 binding targets
Arabidopsis thaliana, Plant Cistrome DAP-seq (O'Malley et al. 2016)

Family: MYB
Product: myb domain protein 13
GEO sample: GSM1925431
Assay: DAP-seq on native, methylated leaf genomic DNA
Peaks: 2733
Target rule: peak summit from 1,000 bp upstream to 200 bp downstream of the gene start

Genes with a peak near their start (912):
4CL1, 4CL2, 4CL3, AARE, ABA4, ABCB1, ABCB20, ABCG2, ABCG23, ABCG26, ABCI12, ABCI19, ACBP2, ACLA-2, ACLA-3, ACLB-1, ACR6, ACYB-2, ADK1, ADT1, ADT4, ADT5, ADT6, AGL61, AGP10,
AGP11, AGP19, AGP7, AGP9, AGY1, AHA10, AK-LYS1, ALDH10A9, ALDH2B7, ALDH3F1, ALDH3H1, ALKBH2, AN, AOP3, APK, APR1, ARA7, ARAC5, ARFB1B, ARR3, ARR7, AT1G01350, AT1G02030, AT1G02110, AT1G02952,
AT1G04300, AT1G05136, AT1G06000, AT1G06010, AT1G06550, AT1G06560, AT1G07100, AT1G07450, AT1G07460, AT1G07702, AT1G07940, AT1G09176, AT1G09470, AT1G09480, AT1G11230, AT1G11360, AT1G11785, AT1G12000, AT1G12411, AT1G12451, AT1G12460, AT1G12650, AT1G13200, AT1G14170, AT1G14430,
AT1G14600, AT1G15250, AT1G16310, AT1G16350, AT1G18720, AT1G18735, AT1G19190, AT1G19485, AT1G19930, AT1G20290, AT1G20770, AT1G20950, AT1G21420, AT1G22410, AT1G22470, AT1G24267, AT1G24600, AT1G25530, AT1G26160, AT1G26200, AT1G26815, AT1G27050, AT1G27900, AT1G28400, AT1G28610,
AT1G28680, AT1G28815, AT1G29370, AT1G29380, AT1G29500, AT1G29530, AT1G29540, AT1G29880, AT1G30475, AT1G31380, AT1G31390, AT1G33170, AT1G34270, AT1G34280, AT1G34350, AT1G34640, AT1G35830, AT1G36675, AT1G44191, AT1G44920, AT1G44990, AT1G46840, AT1G47280, AT1G47480, AT1G47970,
AT1G48570, AT1G48830, AT1G48860, AT1G48990, AT1G51650, AT1G52630, AT1G53780, AT1G54610, AT1G55090, AT1G55210, AT1G55928, AT1G56310, AT1G56400, AT1G57780, AT1G58170, AT1G60400, AT1G61050, AT1G61670, AT1G62333, AT1G63080, AT1G63290, AT1G64190, AT1G64355, AT1G67635, AT1G67700,
AT1G68850, AT1G68960, AT1G69080, AT1G69150, AT1G69910, AT1G70130, AT1G70340, AT1G71691, AT1G72070, AT1G72240, AT1G72350, AT1G73240, AT1G74360, AT1G75150, AT1G75160, AT1G75163, AT1G75166, AT1G75180, AT1G75190, AT1G75290, AT1G75370, AT1G75720, AT1G76065, AT1G76070, AT1G77500,
AT1G78400, AT1G78990, AT1G80360, AT1G80865, AT2G01010, AT2G01023, AT2G01240, AT2G01600, AT2G04400, AT2G05632, AT2G05635, AT2G06845, AT2G11773, AT2G14255, AT2G14520, AT2G14692, AT2G14860, AT2G15260, AT2G16580, AT2G16760, AT2G17787, AT2G18890, AT2G18917, AT2G19290, AT2G20470,
AT2G21340, AT2G21480, AT2G22420, AT2G22890, AT2G22905, AT2G22930, AT2G23690, AT2G23910, AT2G24310, AT2G24600, AT2G24700, AT2G25970, AT2G27360, AT2G27730, AT2G27740, AT2G28060, AT2G28410, AT2G28770, AT2G28940, AT2G29040, AT2G29210, AT2G29600, AT2G29628, AT2G29710, AT2G30150,
AT2G30850, AT2G31590, AT2G31670, AT2G32280, AT2G33850, AT2G34185, AT2G35170, AT2G35765, AT2G36290, AT2G36295, AT2G36500, AT2G36881, AT2G38780, AT2G39110, AT2G40070, AT2G40820, AT2G41040, AT2G41170, AT2G41710, AT2G42360, AT2G43160, AT2G43390, AT2G43420, AT2G43745, AT2G43760,
AT2G43800, AT2G44300, AT2G44304, AT2G44310, AT2G44380, AT2G44390, AT2G44730, AT2G44735, AT2G45290, AT2G45300, AT2G45620, AT2G45910, AT2G46320, AT2G46550, AT2G47370, AT2G47380, AT2G47530, AT3G01580, AT3G01705, AT3G01880, AT3G01980, AT3G02360, AT3G02670, AT3G02880, AT3G03920,
AT3G03940, AT3G04540, AT3G04590, AT3G04780, AT3G05410, AT3G05600, AT3G05602, AT3G05725, AT3G06390, AT3G06750, AT3G07290, AT3G07470, AT3G07480, AT3G08890, AT3G09980, AT3G10060, AT3G10260, AT3G10840, AT3G10845, AT3G11100, AT3G11210, AT3G11285, AT3G11320, AT3G11490, AT3G12900,
AT3G13240, AT3G13590, AT3G14360, AT3G15010, AT3G16710, AT3G17130, AT3G17500, AT3G17680, AT3G18215, AT3G19120, AT3G19360, AT3G20850, AT3G20898, AT3G22150, AT3G22450, AT3G22540, AT3G22600, AT3G22620, AT3G22800, AT3G23320, AT3G24068, AT3G24070, AT3G24600, AT3G24840, AT3G27570,
AT3G29034, AT3G29305, AT3G29310, AT3G33528, AT3G33530, AT3G41979, AT3G42550, AT3G45490, AT3G45580, AT3G46170, AT3G46680, AT3G47980, AT3G48020, AT3G48180, AT3G48840, AT3G48880, AT3G50400, AT3G50682, AT3G50685, AT3G51130, AT3G51135, AT3G51230, AT3G52220, AT3G52230, AT3G52320,
AT3G53190, AT3G54085, AT3G54360, AT3G54363, AT3G54366, AT3G54680, AT3G55735, AT3G57250, AT3G57500, AT3G60075, AT3G60340, AT3G60560, AT3G62097, AT3G62580, AT3G62590, AT3G63090, AT3G63445, AT3G66652, AT4G01870, AT4G02760, AT4G03020, AT4G03566, AT4G05340, AT4G08210, AT4G09810,
AT4G10360, AT4G10510, AT4G11680, AT4G11690, AT4G12220, AT4G12230, AT4G13820, AT4G13860, AT4G13918, AT4G14200, AT4G15010, AT4G15020, AT4G15120, AT4G15820, AT4G15930, AT4G15960, AT4G16380, AT4G16855, AT4G17410, AT4G17620, AT4G17975, AT4G19110, AT4G19112, AT4G19270, AT4G19645,
AT4G20040, AT4G21630, AT4G22110, AT4G22470, AT4G22753, AT4G24070, AT4G24130, AT4G24975, AT4G25315, AT4G25320, AT4G25580, AT4G25690, AT4G25692, AT4G26940, AT4G27020, AT4G27570, AT4G28450, AT4G28460, AT4G29970, AT4G31320, AT4G32140, AT4G32470, AT4G33080, AT4G34550, AT4G34960,
AT4G35030, AT4G35080, AT4G35170, AT4G35880, AT4G36648, AT4G36808, AT4G36945, AT4G37290, AT4G38030, AT4G38040, AT4G38080, AT4G38710, AT4G38950, AT4G39320, AT4G39530, AT4G39756, AT4G39970, AT4G40045, AT4G40085, AT5G01020, AT5G01870, AT5G02540, AT5G02580, AT5G05220, AT5G05530,
AT5G05650, AT5G05985, AT5G07400, AT5G07475, AT5G07570, AT5G08500, AT5G09655, AT5G10160, AT5G10340, AT5G10525, AT5G10740, AT5G11225, AT5G12360, AT5G12420, AT5G13720, AT5G13900, AT5G14035, AT5G14150, AT5G14160, AT5G14410, AT5G14520, AT5G14980, AT5G14990, AT5G15870, AT5G15880,
AT5G16330, AT5G16740, AT5G16920, AT5G17010, AT5G17090, AT5G17160, AT5G17210, AT5G17610, AT5G19060, AT5G19485, AT5G22020, AT5G22780, AT5G23750, AT5G23890, AT5G24640, AT5G24650, AT5G24760, AT5G25080, AT5G25230, AT5G25360, AT5G26730, AT5G26731, AT5G26960, AT5G27470, AT5G27889,
AT5G27890, AT5G28500, AT5G29054, AT5G35480, AT5G36100, AT5G39410, AT5G39770, AT5G40000, AT5G40570, AT5G41675, AT5G42060, AT5G42232, AT5G42310, AT5G42510, AT5G42830, AT5G43190, AT5G43403, AT5G43930, AT5G43950, AT5G44170, AT5G46115, AT5G47250, AT5G47260, AT5G47530, AT5G47700,
AT5G47710, AT5G48835, AT5G49435, AT5G49900, AT5G50360, AT5G50370, AT5G51830, AT5G51920, AT5G51950, AT5G52550, AT5G52552, AT5G53570, AT5G53990, AT5G55340, AT5G55860, AT5G56770, AT5G57860, AT5G58100, AT5G58150, AT5G58160, AT5G58375, AT5G58790, AT5G59770, AT5G60060, AT5G61510,
AT5G61520, AT5G61530, AT5G61570, AT5G62210, AT5G63480, AT5G64090, AT5G64270, AT5G64401, AT5G66120, AT5G66211, AT5G66220, AT5G66230, AT5G66480, AT5G66490, AT5G67455, ATA1, ATGA2OX1, ATIM, ATKDSA2, ATL43, ATMS1, ATR2, ATRAD17, AVP1, AXS2,
BARD1, BBX19, BCAT-1, BCDH BETA1, BCE2, BGLU17, BGLU46, BGLU7, BIN4, BIO1, BPM2, BZIP17, C4H, CAD9, CAM9, CAT2, CB5-B, CB5-C, CBL, CBR, CCD1, CCoAOMT1, CCR1, cdc2cAt, CDF1,
CER4, CHIL, CHR11, CHX25, cICDH, CINV1, CINV2, CIPK18, CLPB4, CM1, CNGC16, CNGC19, COPT5, COQ3, CP12-3, CP29, cpHsc70-2, CPI1, cPT5, CRL2, CRLK2, CRR28, CSA1, CSLE1, CUE1,
CUL3B, CXE12, CYP704B1, CYP705A1, CYP716A1, CYP71A28, CYP81D5, CYP81D6, CYP83A1, CYP98A3, CYSC1, DET1, DFB, DFR, DGAT2, DGAT3, DHAR1, DHNAT1, DHS1, DIR6, DJ1F, ECP63, EDA9, EIF3E, EIF4G,
EMB1080, EMB1135, EMB1144, EMB2271, EMB2745, EMB2765, EMB2766, EMB3119, EMB3135, ERF104, ERF71, ESP, ETFQO, EXL7, EXO70G2, EXT10, F3H, FAD3, FADA, FBA8, FER, FKBP13, FRA1, FRA8, G18F,
G4, G6PD4, G6PD6, GEA6, GILP, GIS2, GLN1;4, GLP5, GPAT6, GRF12, GRP20, GRP23, GRX480, GSA2, GSH2, GSR2, GSTF12, GSTF9, GSTU20, GUN1, GUT2, HCT, HSL2, HSP23.6-MITO, HSP93-III,
HTH, IAA13, IAA28, ILL6, IMPA-7, IMS1, IPK1, IRX3, J20, JAZ5, KAT5, KCS10, KEA1, KNAT7, KUP5, LAC1, LAP5, LBD38, LCR12, LIP1, LPLAT1, LPR1, LSH1, LUL3, LYK5,
LysoPL2, MAMI, MAPKKK18, MAPR3, MAT3, MBP2, MEE3, MEE32, MEF21, MFP2, MIR157c, MIR167d, MIR171c, MIR828, MIR835, MIR866, MIR869, MIRO3, MPK1, MS2, mSFC1, MTHFR1, MTHFR2, MUB6, MYB3,
MYB33, MYB7, MYB84, MYB89, NAC014, NAC088, NAC096, NCRK, NEK5, NF-YA6, NF-YC4, NF-YC9, NIP1, NIT1, NIT3, NRT2.3, NRT2.6, NTT1, OASB, OBE1, OEP37, OFP17, OFP5, OMR1, ORC1B,
PAL1, PAL2, PAL4, PAP25, PARP2, PAS1, PBL1, PD1, PDIL5-1, PDLP1, PEPR1, PEX1, PGAZAT, PGM, PH1, PHT2;1, PIP2;5, PMEPCRF, PMI1, PMSR2, PnsB4, Pnsl5, PP2-A4, PP2-B14, PPa6,
PRA1.A2, PRA1.G2, PRK, PROPEP3, PRP2, PRP39-2, PSAD-1, PSAT, PSD3, PUP3, PUP6, PUP8, QRT3, QWRF7, RAD52-2, RALFL24, RAN4, RANGAP1, RARE1, RBOHA, RCI2B, REME1, REV3, RGTA1, RHA3B,
RHS8, RKL1, RLP3, RLP35, RLP37, ROP1, RPN10, RS40, RTFL14, RTFL15, RWA4, RWP1, SAC8, SAM-2, SAM1, SAPX, SAUL1, SCL30, scpl10, scpl29, SDD1, SEN1, SGB1, SHS1, SIEL,
SK2, SK42, SKP2B, SLG1, SMT1, SMT2, SNOR108, SOT12, SOT16, SOT17, SPL7, STR18, SUC1, SUVR2, SUVR4, SYP61, Tic20-IV, TIL1, TLP1, TO2, TOP1ALPHA, TPD1, TPR14, TPX1, TRM14,
TRP1, TSA1, TSB1, TSB2, TSBtype2, TT4, TTG2, TUA5, UAP56a, UBP9, UBQ9, UCC3, UGT72B3, UGT73B4, UGT74D1, UGT78D1, UGT89B1, ULI3, USP, UXS3, UXS6, VAMP725, VPS60.1, VRN1, WAKL6,
WIN2, WLIM1, WNK4, WPP1, WRKY45, WRKY62, XBAT34, XTH20, YLS2, YLS5, YUC11, ZAT6
